# resistance to chemicals: increased (ibuprofen)

Organism: Saccharomyces cerevisiae S288C
Source: Saccharomyces Genome Database phenotype annotations

Genes whose perturbation gives this phenotype (1):
- TPO1 (polyamine transporter TPO1): overexpression, classical genetics PMID:17362938

Parent terms: is a resistance to chemicals: increased
